Organism: Mus musculus
Source: Gene Ontology annotations
Aspect: molecular function
Evidence codes: IMP mutant phenotype; ISO sequence orthology

Genes annotated directly (1):
- Slc25a11 (solute carrier family 25 (mitochondrial carrier oxoglutarate carrier), member 11): enables, IMP (part of gluconeogenesis; occurs in mitochondrial inner membrane) PMID:35507647; IMP (occurs in mitochondrial inner membrane) PMID:35507647; ISO; ISO (part of gluconeogenesis; occurs in mitochondrial inner membrane) PMID:4687397

GO term: oxoglutarate:malate antiporter activity
Enables the transfer of a solute or solutes from one side of a membrane to the other according to the reaction: oxoglutarate(out) + malate(in) = oxoglutarate(in) + malate(out).
Identifier: GO:0015367
Synonyms: 2-oxoglutarate/malate carrier protein
Parent terms: is a alpha-ketoglutarate transmembrane transporter activity; is a malate transmembrane transporter activity; is a antiporter activity
